Curated Gene Ontology annotations of one organism
Evidence codes: ISS sequence or structural similarity

cysteine-type deubiquitinase activity (molecular function, GO:0004843)
- P20128 (Non-structural replication polyprotein): enables, ISS

Organism: Turnip yellow mosaic virus (Australian isolate)
